Organism: Homo sapiens
Source: Harmonizome dataset GeneRIF Biological Term Annotations
Set type: biological term
Association: gene-biological term associations from literature-supported statements describing functions of genes
Measurement: association by literature curation

Genes (27):
NSD1, CDKN1A, PPARG, AR, RHOB, PTEN, TP53, SKP2, MUC16, CDKN1B, PGR, MKI67, CTH, ESR1, AHR, TK1, ESR2, CARM1, E2F1, PPARA, TH, GPNMB, ENO2, MEFV, TNFSF13B,
MDM2, PELP1

Set: era
